Organism: Drosophila melanogaster
Source: FlyEnrichr library GO Biological Process 2018
Set type: genes annotated to a Gene Ontology biological process

Genes (140):
- ari-1 (ariadne 1)
- ari-2 (ariadne 2)
- ben (bendless)
- brat (brain tumor)
- Bruce (BIR repeat containing ubiquitin-conjugating enzyme)
- Cand1 (Cullin-associated and neddylation-dissociated 1)
- CG10254 (uncharacterized protein)
- CG10862 (uncharacterized protein)
- CG11700 (uncharacterized protein)
- CG11777 (uncharacterized protein)
- CG12362 (uncharacterized protein)
- CG12477 (uncharacterized protein)
- CG1317 (uncharacterized protein)
- CG13442 (uncharacterized protein)
- CG13481 (uncharacterized protein)
- CG14646 (uncharacterized protein)
- CG14983 (uncharacterized protein)
- CG16781 (uncharacterized protein)
- CG17030 (uncharacterized protein)
- CG17329 (uncharacterized protein)
- CG17991 (uncharacterized protein)
- CG2218 (uncharacterized protein)
- CG2574 (uncharacterized protein)
- CG31807 (uncharacterized protein)
- CG32847 (uncharacterized protein)
- CG33144 (uncharacterized protein)
- CG33552 (uncharacterized protein)
- CG3356 (uncharacterized protein)
- CG3473 (uncharacterized protein)
- CG40045 (uncharacterized protein)
- CG4080 (uncharacterized protein)
- CG4238 (uncharacterized protein)
- CG4325 (uncharacterized protein)
- CG44271 (uncharacterized protein)
- CG5087 (uncharacterized protein)
- CG5111 (uncharacterized protein)
- CG5334 (uncharacterized protein)
- CG5347 (uncharacterized protein)
- CG5440 (uncharacterized protein)
- CG5555 (uncharacterized protein)
- CG6325 (uncharacterized protein)
- CG7220 (uncharacterized protein)
- CG7376 (uncharacterized protein)
- CG7656 (uncharacterized protein)
- CG7747 (uncharacterized protein)
- CG8188 (uncharacterized protein)
- CG8910 (uncharacterized protein)
- CG9014 (uncharacterized protein)
- CG9855 (uncharacterized protein)
- Cnot4 (CCR4-NOT transcription complex subunit 4)
- Cul1 (Cullin 1)
- Cul2 (Cullin 2)
- Cul3 (Cullin 3)
- Cul4 (Cullin 4)
- Cul5 (Cullin 5)
- dbo (diablo)
- dgrn (degringolade)
- Diap1 (Death-associated inhibitor of apoptosis 1)
- Diap2 (Death-associated inhibitor of apoptosis 2)
- dnr1 (defense repressor 1)
- dx (deltex)
- eff (effete)
- elgi (early girl)
- Fancl (fancl)
- Fbw5 (F-box and WD repeat domain containing 5)
- Fbxl4 (F box and leucine-rich-repeat gene 4)
- Fbxl7 (F-box and leucine-rich repeat protein 7)
- gcl (germ cell-less)
- gol (goliath)
- gzl (godzilla E3 ubiquitin protein ligase)
- Hakai (hakai)
- Hecw (Hecw ubiquitin protein ligase)
- HERC2 (HECT and RLD domain containing protein 2)
- Herc4 (HECT and RLD domain containing E3 ubiquitin ligase 4)
- hiw (highwire)
- HUWE1 (HECT, UBA and WWE domain containing E3 ubiquitin protein ligase 1)
- hyd (hyperplastic discs)
- Iru (Iruka)
- Keap1 (Keap1)
- klhl10 (kelch like family member 10)
- KLHL18 (Kelch like family member 18)
- lmgA (lemming A)
- LUBEL (Linear Ubiquitin E3 ligase)
- mei-P26 (meiotic P26)
- Mkrn1 (Makorin 1)
- Mrgn1 (Mahogunin ring finger 1)
- Mul1 (Mitochondrial E3 ubiquitin protein ligase 1)
- mura (murashka)
- mus302 (mutagen-sensitive 302)
- Nedd8 (Nedd8 ubiquitin like modifier)
- neur (neuralized)
- nopo (no poles)
- Nse1 (Non-SMC element 1)
- ohgt (ohgata)
- pall (pallbearer)
- park (parkin)
- peo (pendolino)
- Pex10 (Peroxin 10)
- Pex12 (Peroxin 12)
- Pex2 (Peroxin 2)
- pic (piccolo)
- POSH (Plenty of SH3s)
- Prp19 (Pre-RNA processing factor 19)
- qin (qin)
- rdx (roadkill)
- Rnf11 (Ring finger protein 11)
- RNF220 (ring finger protein 220)
- Roc1a (Regulator of cullins 1a)
- Roc1b (Regulator of cullins 1b)
- Roc2 (Regulator of cullins 2)
- RpL40 (Ribosomal protein L40)
- RpS27A (Ribosomal protein S27A)
- sip3 (septin interacting protein 3)
- Slip1 (SLo interacting protein 1)
- Smurf (SMAD specific E3 ubiquitin protein ligase)
- sordd1 (suppression of retinal degeneration disease 1 upon overexpression 1)
- sordd2 (suppression of retinal degeneration disease 1 upon overexpression 2)
- STUB1 (STIP1 homology and U-box containing protein 1)
- Su(dx) (Suppressor of deltex)
- tn (thin)
- Topors (Topoisomerase I-interacting protein)
- Traf6 (TNF-receptor-associated factor 6)
- Trc8 (TRC8 ring finger protein)
- Uba1 (Ubiquitin activating enzyme 1)
- Ubc10 (Ubiquitin conjugating enzyme 10)
- Ubc2 (Ubiquitin conjugating enzyme 2)
- Ubc4 (Ubiquitin conjugating enzyme 4)
- Ubc6 (Ubiquitin conjugating enzyme 6)
- Ubc84D (Ubiquitin conjugating enzyme 84D)
- Ubc87F (Ubiquitin conjugating enzyme 87F)
- Ube4A (Ubiquitination factor E4A)
- Ube4B (Ubiquitination factor E4B)
- Ubi-p5E (Ubiquitin-5E)
- Ubi-p63E (Ubiquitin-63E)
- Ubr1 (Ubr1 ubiquitin ligase)
- Ubr3 (Ubr3 ubiquitin ligase)
- Uev1A (Ubiquitin-conjugating enzyme variant 1A)
- Usp14 (Ubiquitin specific protease 14)
- vih (vihar)
- Vps11 (Vacuolar protein sorting 11)

Gene set: protein ubiquitination (GO:0016567)
